Set: Chronic lymphocytic inflammation with pontine perivascular enhancement responsive to steroids
Species: Homo sapiens
Database: Enrichr library Rare Diseases AutoRIF ARCHS4 Predictions
Set type: genes associated with a disease
Resource: https://amp.pharm.mssm.edu/geneshot/

Genes (200):
ARHGEF11, SLC2A6, CHST11, YBX1, NUP188, VAC14, KPNB1, INCENP, PTBP1, TNFSF9, FUCA1, FUS, SQOR, EHD1, RELB, LMNB1, C1QA, DRAM1, TRAF1, COXFA4L3, LHFPL2, IER3, IL10, CD40, MAPKAPK2,
LAMP1, NPC2, C1QC, PLA2G7, TMEM51, ACP5, FLVCR2, IL1RN, AMPD3, TRIM25, BCL3, HUWE1, UBR4, ELL, DOT1L, RAPGEF1, SLC43A3, SLC15A3, TRIM28, MAN2B1, CH507-9B2.1, TICAM1, CCL3L3, NR1H3, LMNB2,
ABTB2, CXCL3, PI4K2A, CMKLR1, LILRB2, ABCC1, SOCS1, CAPG, RAB20, UPF1, RPTOR, SLC43A2, LACTB, TNIP1, OGFR, GRN, MAFG, GPR84, CEBPB, CNOT1, NUP205, EPOP, CSF1R, PES1, CYP1B1,
EIF3B, KCNN4, LGMN, GCN1, STAB1, PHRF1, VSIG4, CTSZ, ADORA2A, HIRA, LILRB4, SEPTIN9, PIK3R5, RAB7B, GPR132, ALYREF, TTYH3, SRC, ARHGEF2, METRNL, FCGRT, NFKB1, ACOD1, IFI30, CARM1,
HNRNPL, TNF, SOCS3, NIPAL4, PRKDC, CLEC5A, EIF4G1, U2AF2, ARHGAP31, SPHK1, RNASE1, INSIG1, MSC, B4GALT5, MCM4, PFKFB3, CHMP4B, CCL2, CCAR2, CREG1, SLAMF7, IRAK2, ATP13A3, PPIF, SSRP1,
TNFAIP2, PTPN1, ILF3, FTL, OSCAR, CMTR1, LILRB5, TNIP3, GATAD2A, IL1B, SUPT6H, TYMP, SIGLEC1, ELF4, CTSD, TOM1, PSAP, CYFIP1, MMP19, PIM3, GM2A, NINJ1, CCRL2, PRPF8, CCR5,
HCFC1, SOD2, CTSB, PLAUR, PILRA, ESPL1, PLEKHO2, FOLR2, RAB35, SERPINB2, CCR1, TRIP10, CTSL, NFKB2, TPRA1, PLEKHM2, CD274, MYO9B, EMILIN2, PTGS2, IL27, SBNO2, TNFRSF1B, NACC1, ZDHHC5,
GRAMD1A, RASL11A, DHX37, USP12, CD14, NPL, PGD, KMO, NFKBIE, KIFC1, HNRNPUL1, KHSRP, NCAPD2, PRRC2A, SZRD1, RCC2, ZC3H12A, MGAT1, RNF19B, FPR3, GAA, CD163, ABCD1, MMP9, C3AR1
